Disease: autosomal dominant nonsyndromic deafness 82
Species: Homo sapiens
Database: Rat Genome Database disease ontology annotations
Description: An autosomal dominant nonsyndromic deafness characterized by onset of rapidly progressive bilateral sensorineural hearing loss usually early in the first decade that has material basis in heterozygous mutation in the ATP2B2 gene on chromosome 3p25.1.
Identifier: DOID:0070603
Synonyms: ATP2B2-RELATED PROGRESSIVE HEARING IMPAIRMENT; autosomal dominant deafness 82; DFNA82; HEARING LOSS, AUTOSOMAL DOMINANT 82
Parent terms: is a autosomal dominant nonsyndromic deafness
Evidence codes: IAGP association of genotype and phenotype

Genes annotated directly (1):
- ATP2B2 (ATPase plasma membrane Ca2+ transporting 2): IAGP from ClinVar; IAGP from OMIM; IAGP from ClinVar PMID:25741868; 1 more
